TRIM22-related inflammatory bowel disease
Homo sapiens, Orphanet rare diseases and associated genes

A rare genetic gastroenterological disease characterized by infantile or childhood onset of severe gastrointestinal inflammation. Patients present with a variable phenotype including fever, diarrhea, failure to thrive, oral ulcers, fistulating perianal disease, strictures, granulomatous colitis, and recurrent bacterial and viral infections.

Identifier: ORPHA:597201
Parent terms: is a Rare non-syndromic inflammatory bowel disease

Associated genes (1):
- TRIM22 (tripartite motif containing 22): disease-causing germline mutation(s), PMID:32463623 PMID:26836588
